Organism: Mus musculus
Source: miEAA, GO Annotations indirect mature

microRNAs (103):
mmu-miR-222-3p mmu-miR-467a-5p mmu-miR-363-5p mmu-miR-466f-3p mmu-miR-804 mmu-miR-107-3p mmu-miR-124-3p mmu-miR-759 mmu-miR-9-5p mmu-miR-3082-5p mmu-miR-24-3p mmu-miR-466o-3p mmu-miR-1a-3p mmu-miR-297b-3p mmu-miR-3089-5p mmu-miR-5123 mmu-miR-1192 mmu-miR-466d-3p mmu-miR-706 mmu-miR-3093-5p mmu-miR-344d-3p mmu-miR-467g mmu-miR-344e-3p mmu-miR-129-5p mmu-miR-339-5p
mmu-miR-758-3p mmu-miR-1907 mmu-miR-466e-3p mmu-miR-206-3p mmu-miR-466b-3p mmu-miR-144-3p mmu-let-7b-5p mmu-miR-292a-5p mmu-miR-466c-3p mmu-miR-3082-3p mmu-miR-149-5p mmu-miR-546 mmu-miR-466a-3p mmu-miR-669m-3p mmu-miR-497a-5p mmu-miR-665-3p mmu-miR-16-5p mmu-miR-425-5p mmu-miR-7b-5p mmu-miR-301b-3p mmu-miR-466p-3p mmu-miR-466m-3p mmu-miR-5101 mmu-miR-19b-3p mmu-miR-320-3p
mmu-miR-5119 mmu-miR-876-5p mmu-miR-26a-5p mmu-miR-761 mmu-miR-199b-3p mmu-miR-15b-5p mmu-miR-709 mmu-miR-34b-5p mmu-miR-374b-5p mmu-miR-1896 mmu-miR-541-5p mmu-miR-322-5p mmu-miR-362-3p mmu-miR-495-3p mmu-miR-1906 mmu-miR-1903 mmu-miR-1195 mmu-miR-223-3p mmu-miR-30e-5p mmu-miR-214-3p mmu-miR-329-3p mmu-miR-181a-5p mmu-miR-15a-5p mmu-miR-290a-3p mmu-miR-324-3p
mmu-miR-101a-3p mmu-miR-1b-5p mmu-miR-1839-5p mmu-miR-764-5p mmu-miR-101b-3p mmu-miR-340-5p mmu-miR-31-5p mmu-miR-3102-5p mmu-miR-875-3p mmu-miR-103-3p mmu-miR-17-5p mmu-miR-298-5p mmu-miR-205-5p mmu-miR-669c-5p mmu-miR-5135 mmu-miR-362-5p mmu-miR-138-5p mmu-miR-290a-5p mmu-miR-3106-5p mmu-miR-1199-5p mmu-miR-669n mmu-miR-410-3p mmu-miR-369-3p mmu-miR-292a-3p mmu-miR-693-3p
mmu-miR-195a-5p mmu-miR-466i-3p mmu-miR-466n-3p

microRNA set: tubulin binding (GO:0015631)
